RO1166300-001
Homo sapiens, Probes & Drugs

Targets (4):
- MAPK14 (mitogen-activated protein kinase 14): inhibitor; biochemical pActivity 5.98; cellular pActivity 7.52
- MAPK11 (mitogen-activated protein kinase 11): inhibitor; biochemical pActivity 7.08
- MAPKAPK2 (MAPK activated protein kinase 2): inhibitor; biochemical pActivity 6.23
- CDKL5 (cyclin dependent kinase like 5): inhibitor; biochemical pActivity 5.74
